positive regulation of brood size
Caenorhabditis elegans, Gene Ontology annotations

Any process that increases brood size. Brood size is the number of progeny that survive embryogenesis and are cared for at one time.

Identifier: GO:0090727
Parent terms: is a biological regulation
Aspect: biological process
Evidence codes: IMP mutant phenotype

Genes annotated directly (12):
- cyd-1 (G1/S-specific cyclin-D): involved in, IMP PMID:25562820
- rmh-1 (RecQ-mediated genome instability protein 1 homolog): involved in, IMP PMID:34252074
- umps-1 (Orotidine 5'-phosphate decarboxylase): involved in, IMP PMID:24262006
- pezo-1 (Piezo-type mechanosensitive ion channel component 1): involved in, IMP PMID:32490809
- zipt-7.1 (Zinc transporter zipt-7.1): involved in, IMP PMID:29879108
- cdk-4 (Cyclin-dependent kinase 4 homolog): involved in, IMP PMID:25562820
- rmif-2 (RecQ-mediated genome instability protein 2 homolog): involved in, IMP PMID:34252074
- prdx-2 (Peroxiredoxin prdx-2): involved in, IMP PMID:20649472
- lin-35 (Retinoblastoma-like protein homolog lin-35): involved in, IMP PMID:25562820
- atz-1 (Protein atz-1): involved in, IMP PMID:28696027
- lin-41 (Protein lin-41): involved in, IMP PMID:25261697
- simr-1 (Protein simr-1): involved in, IMP PMID:32338603
